Organism: Homo sapiens
Source: Enrichr library COMPARTMENTS Curated 2025
Set type: proteins located in a subcellular compartment
Resource: https://compartments.jensenlab.org/Search

Genes (464):
AADAT, AASS, ABAT, ABCE1, ABHD10, ABHD11, ACAA2, ACAD10, ACAD8, ACADL, ACADM, ACADS, ACADSB, ACADVL, ACO2, ACOT11, ACOT2, ACOT9, ACP6, ACSF2, ACSF3, ACSM1, ACSM2A, ACSM2B, ACSM3,
ACSM4, ACSM5, ACSM6, ACSS1, ACSS2, ACSS3, ADHFE1, ADPRS, AGXT2, AK3, AK4, AKR1B15, ALAS1, ALAS2, ALDH18A1, ALDH1B1, ALDH1L2, ALDH2, ALDH4A1, ALDH5A1, ALDH6A1, ALDH7A1, ALKBH7, AMT, ANGEL2,
ARG2, ARHGAP11B, ARL2, ARL2BP, ASPNAT, ATP5F1A, ATP5F1B, ATP5F1C, ATP5F1D, ATP5F1E, ATP5PB, ATXN3, AUH, AURKAIP1, BCAT2, BCKDHA, BCKDHB, BCKDK, BCO2, BDH1, BLOC1S1, BOLA3, C1QBP, CA5A, CA5B,
CASQ1, CBR4, CCAR2, CD163L1, CDK5RAP1, CDKN2A, CHCHD1, CLPP, CLPX, CMC1, COASY, COQ5, CS, CSKMT, CYP11A1, CYP27A1, D2HGDH, DARS2, DBT, DDX28, DECR1, DGLUCY, DGUOK, DHFR2, DHRS2,
DHTKD1, DHX30, DLAT, DLGAP3, DLST, DMGDH, DNA2, DNAJA3, DNAJC15, DNAJC19, DTD1, ECH1, ECHS1, ECI1, ELAC2, ERAL1, ERBB4, ETFA, ETFB, ETFBKMT, ETHE1, ETNPPL, FAHD1, FARS2, FASTK,
FASTKD1, FASTKD2, FASTKD3, FASTKD4, FASTKD5, FDPS, FDX1, FDX2, FDXR, FLAD1, FPGS, FTMT, FXN, GADD45GIP1, GARS1, GCDH, GCSH, GFM1, GFM2, GLDC, GLRX5, GLS2, GLYAT, GOT2, GPT2,
GRID1, GRPEL1, GRPEL2, GRSF1, GSR, GSTK1, GSTZ1, HADH, HADHA, HADHB, HAGH, HIBADH, HIBCH, HMGCL, HMGCS2, HOGA1, HPDL, HSD17B10, HSD17B8, HSPA9, HSPD1, HSPE1, HTD2, HYKK, IARS2,
IBA57, IDH2, IDH3A, IDH3B, IDH3G, ISCA1, ISCA2, ISCU, IVD, KARS1, LACTB2, LARS2, LDHAL6B, LDHD, LDLR, LIAS, LIPT1, LIPT2, LONP1, LRPPRC, LRRC59, LRRK2, LYRM4, LYRM7, MAIP1,
MARS2, MCAT, MCCC1, MCCC2, MCEE, MDH2, MECR, METTL15, METTL17, METTL4, METTL8, MIPEP, MIURF, MLYCD, MMAA, MMAB, MMUT, MPST, MPV17L2, MRM1, MRM2, MRM3, MRPL1, MRPL10, MRPL11,
MRPL12, MRPL13, MRPL14, MRPL15, MRPL16, MRPL17, MRPL18, MRPL19, MRPL20, MRPL21, MRPL23, MRPL24, MRPL3, MRPL30, MRPL32, MRPL33, MRPL34, MRPL35, MRPL36, MRPL37, MRPL38, MRPL39, MRPL4, MRPL40, MRPL41,
MRPL42, MRPL43, MRPL44, MRPL45, MRPL46, MRPL47, MRPL48, MRPL49, MRPL50, MRPL51, MRPL52, MRPL53, MRPL54, MRPL55, MRPL57, MRPL58, MRPL9, MRPS10, MRPS11, MRPS14, MRPS15, MRPS16, MRPS17, MRPS18A, MRPS18B,
MRPS18C, MRPS2, MRPS21, MRPS22, MRPS23, MRPS24, MRPS25, MRPS26, MRPS27, MRPS30, MRPS31, MRPS33, MRPS34, MRPS35, MRPS5, MRPS6, MRPS7, MRPS9, MRRF, MTERF1, MTERF2, MTERF3, MTERF4, MTG1, MTG2,
MTHFD1L, MTHFD2, MTHFD2L, MTRES1, MTRF1L, NADK2, NAGS, NAXD, NAXE, NDUFA9, NDUFAB1, NDUFAF7, NDUFAF8, NDUFB8, NDUFS1, NDUFS2, NDUFS3, NDUFS7, NDUFS8, NFS1, NFU1, NGRN, NIPSNAP1, NIPSNAP2, NME6,
NMNAT3, NR3C1, NRDC, NSUN3, NSUN4, NT5M, NUBPL, NUDT1, NUDT13, NUDT2, NUDT9, OAT, OGDH, OGDHL, OGG1, OTC, OXA1L, OXCT1, OXCT2, OXSM, PABPC5, PAM16, PCCA, PCCB, PCDHB11,
PCDHGA5, PCK2, PDE12, PDE2A, PDHA1, PDHA2, PDHB, PDHX, PDK2, PDK3, PDK4, PDP2, PDPK1, PDPR, PDSS1, PDSS2, PGK1, PHYKPL, PIF1, PIN4, PITRM1, PLPP6, PM20D1, PMPCA, PMPCB,
PNPT1, POLDIP2, POLG2, POLGARF, POLK, POLRMT, PPA2, PPM1K, PPTC7, PRDX3, PRDX5, PRIMPOL, PRKCA, PROC, PRODH, PRORP, PTCD1, PTCD3, PUS1, PYCR1, PYCR2, PYROXD2, QARS1, RARS2, RCC1L,
REXO2, RIDA, RNASEL, RPS3, RPUSD3, RPUSD4, RTN4IP1, SARDH, SARS2, SDHA, SDHAF1, SDHAF3, SDHAF4, SDHB, SHMT2, SIRT3, SIRT4, SIRT5, SLC25A5, SLIRP, SMDT1, SOAT1, SOD1, SOD2, SP8,
SSBP1, ST20-MTHFS, SUCLA2, SUCLG1, SUCLG2, SUOX, SUPV3L1, TEFM, TERT, TFAM, TFB1M, TFB2M, THEM4, THEM5, TIMM44, TK2, TMLHE, TOP1MT, TP53AIP1, TRAP1, TRIT1, TRMT10C, TRMT2B, TRMT5, TRMT61B,
TRNT1, TRUB2, TSTD1, TUFM, TWNK, TXN2, TXNRD2, TYMS, UQCC2, UQCRFS1, VDAC1, VDAC2, WARS2, YARS2

Gene list: MITOCHONDRIAL MATRIX
